forskolin
Homo sapiens, DSigDB

Evidence: PubChem bioassay activity

Targets (17):
- TNNC1 (troponin C1, slow skeletal and cardiac type)
- MRGPRX1 (MAS related GPR family member X1)
- GLP1R (glucagon like peptide 1 receptor): Potency 1.2589 uM; Potency 1.8356 uM; Potency 1.9953 uM
- CYP19A1 (cytochrome P450 family 19 subfamily A member 1): Potency 0.9689 uM; Potency 1.1883 uM
- AR (androgen receptor): Potency 0.7696 uM; Potency 10.5909 uM
- SLC5A7 (solute carrier family 5 member 7)
- SMARCA2 (SWI/SNF related BAF chromatin remodeling complex subunit ATPase 2)
- TNNT2 (troponin T2, cardiac type)
- NR1I2 (nuclear receptor subfamily 1 group I member 2): Potency 44.6684 uM
- RXFP1 (relaxin family peptide receptor 1): Potency 0.0388 uM
- KCNQ1 (potassium voltage-gated channel subfamily Q member 1)
- RXFP2 (relaxin family peptide receptor 2): Potency 0.0488 uM
- AHR (aryl hydrocarbon receptor): Potency 17.7828 uM
- DRD3 (dopamine receptor D3)
- TNNI3 (troponin I3, cardiac type)
- PRNP (prion protein (Kanno blood group))
- NR0B1 (nuclear receptor subfamily 0 group B member 1): IC50 1.729 uM
